microRNA set: UCCGUGG
Species: Mus musculus
Database: miEAA, miRBase Seed family mature

microRNAs (1):
- mmu-miR-7004-5p
